microRNA set: ammonia assimilation cycle (GO:0019676)
Species: Mus musculus
Database: miEAA, GO Annotations indirect mature

microRNAs (8):
- mmu-miR-7b-5p
- mmu-miR-155-5p
- mmu-miR-1892
- mmu-miR-758-3p
- mmu-miR-450b-3p
- mmu-miR-3100-5p
- mmu-miR-129-5p
- mmu-miR-340-5p
